# Fibroblast, Superior cervical ganglion

Organism: Mus musculus
Source: CellMarker 2.0
Tissue: Superior cervical ganglion
Condition: normal

Marker genes (2):
- Col3a1 (collagen, type III, alpha 1): experiment (PMID 34842321)
- Fn1 (fibronectin 1): experiment (PMID 34842321)

Cell Ontology: CL:0000057
Papers: Single-cell transcriptomics identifies Gadd45b as a regulator of herpesvirus-reactivating neurons. EMBO reports 2021 (PMID 34842321)
